Gene list: TAF10
Species: Saccharomyces cerevisiae
Database: YeastEnrichr library PPI Hubs BioGRID 2018
Set type: interaction partners of the named gene

Genes (67):
- ADA2 (chromatin-binding transcription regulator ADA2)
- ADR1 (DNA-binding transcription factor ADR1)
- ASF1 (nucleosome assembly factor ASF1)
- BDF1 (chromatin-binding protein BDF1)
- BFR1 (Bfr1p)
- CCR4 (CCR4-NOT core exoribonuclease subunit CCR4)
- CDC73 (Cdc73p)
- CHD1 (chromatin-remodeling ATPase CHD1)
- CSE2 (Cse2p)
- CTR9 (Ctr9p)
- DAL81 (Dal81p)
- DHH1 (DExD/H-box ATP-dependent RNA helicase DHH1)
- DSN1 (MIND complex subunit DSN1)
- GAL4 (galactose-responsive transcription factor GAL4)
- GCN5 (histone acetyltransferase GCN5)
- HFI1 (Hfi1p)
- HTZ1 (histone H2AZ)
- IMD3 (IMP dehydrogenase IMD3)
- INO2 (Ino2p)
- MED1 (Med1p)
- MED4 (Med4p)
- MED7 (mediator complex subunit MED7)
- MMS22 (Mms22p)
- MPT5 (Mpt5p)
- NAB2 (mRNA-binding protein NAB2)
- NGG1 (histone acetyltransferase NGG1)
- NUT2 (mediator complex subunit NUT2)
- PAF1 (Paf1p)
- PGD1 (Pgd1p)
- PHO85 (cyclin-dependent serine/threonine-protein kinase PHO85)
- PTC1 (type 2C protein phosphatase PTC1)
- PUF3 (mRNA-binding protein PUF3)
- RCK1 (putative serine/threonine protein kinase RCK1)
- RET1 (DNA-directed RNA polymerase III core subunit RET1)
- RPB2 (DNA-directed RNA polymerase II core subunit RPB2)
- RPO21 (DNA-directed RNA polymerase II core subunit RPO21)
- SAS2 (histone acetyltransferase)
- SGF11 (SAGA histone acetyltransferase complex subunit SGF11)
- SGF29 (Sgf29p)
- SGF73 (deubiquitination module subunit SGF73)
- SPT10 (Spt10p)
- SPT15 (TATA-binding protein)
- SPT20 (Spt20p)
- SPT21 (Spt21p)
- SPT3 (transcriptional regulator SPT3)
- SPT7 (SAGA histone acetyltransferase complex subunit SPT7)
- SPT8 (SAGA complex subunit SPT8)
- SRB6 (Srb6p)
- SRB7 (Srb7p)
- SUA7 (transcription factor SUA7)
- SUS1 (Sus1p)
- TAF1 (histone acetyltransferase)
- TAF10 (Taf10p)
- TAF11 (TATA-binding protein-associated factor TAF11)
- TAF12 (Taf12p)
- TAF13 (Taf13p)
- TAF14 (TATA-binding protein-associated factor TAF14)
- TAF2 (transcription initiation factor TFIID subunit TAF2)
- TAF3 (Taf3p)
- TAF4 (Taf4p)
- TAF5 (chromatin modification protein)
- TAF6 (TATA-binding protein-associated factor TAF6)
- TAF7 (TATA-binding protein-associated factor TAF7)
- TAF8 (Taf8p)
- TAF9 (chromatin modification protein)
- TRA1 (histone acetyltransferase TRA1)
- UBP8 (ubiquitin-specific protease UBP8)
